# phosphatidylinositol N-acetylglucosaminyltransferase activity

Organism: Rattus norvegicus
Source: Gene Ontology annotations
Aspect: molecular function
Evidence codes: IEA electronic annotation; ISO sequence orthology

Catalysis of the reaction: UDP-N-acetyl-D-glucosamine + phosphatidylinositol = UDP + N-acetyl-D-glucosaminylphosphatidylinositol.

Genes annotated directly (3):
- Piga (phosphatidylinositol glycan anchor biosynthesis, class A): enables, IEA
- Pigp (phosphatidylinositol glycan anchor biosynthesis, class P): contributes to, ISO
- Pigq (phosphatidylinositol glycan anchor biosynthesis, class Q): contributes to, IEA; ISO

Identifier: GO:0017176
Parent terms: is a acetylglucosaminyltransferase activity
